Organism: Homo sapiens
Source: Enrichr library GTEx Aging Signatures 2021
Set type: genes differentially expressed between older and younger samples
Resource: https://gtexportal.org/

Up-regulated or higher (250):
MS4A1, PAPPA, KCNH8, CTNNA2, NTNG1, TFAP2B, HS3ST4, NUGGC, GRIK4, SLC24A4, NTM, PCDH10-DT, SCN2A, PRB1, MIR663AHG, EPCIP, OR2L13, LOC645433, NRXN1, PHEX-AS1, LRP1B, LINC01356, SBF1P1, AIRE, MYRF,
ESPN, LRRC43, COL19A1, COBL, DRAXIN, TMOD2, LOC100129540, DLGAP1, RPSAP44, APC2, CNIH3-AS2, RASGRF1, GJB6, PRB2, BICD1P1, CDH12, LINGO2, FTCD, SYT10, CNTNAP2, COL7A1, TOX3, KLKP1, MDK, IL1RAPL2,
HOXD10, CSMD3, GDNF, HAND2-AS1, CXCL10, LINC01776, NDST3, SOX1-OT, STEAP1B, KLRC4, B3GALT5, SLC22A7, TLL2, LOC389602, FRMPD3, LOC112267895, XKR4, STK32A, ANKRD18B, CABCOCO1, PNMA8C, TUBB8P7, PAH, TNPO1P1, UBD,
ABCB4, GSG1L, NKX6-2, TMEM145, LINC01659, NPFFR2, PLEKHS1, CFHR4, SYNPR, FOXJ1, AKAP19, ABCB5, COLEC10, CDH10, SEC14L4, SHH, SACK1B, OR1E1, CCL3L3, RASGEF1C, CXCL13, CXCL11, KIAA1210, HAP1, ANKRD18A,
ASCL1, NEFL, UPP2, RALYL, LRFN2, GFRA3, LINC00870, LRRTM1, OPCML, BPIFB4, RASEF, PCAT18, LRRC4, KCNB2, CFHR1, MTHFD2P1, CLVS2, FABP7, PAX6, ARHGEF4-AS1, PYHIN1, GRIK3, LINC02502, LNCBRM, SCN1A-AS1,
FAM135B, ITPRID1, GLB1L3, LINC02254, ATP2B2, TMIGD2, VSTM2A, FSD1, CYP4F11, FGF5, IDO1, OR10V2P, LOC101928847, KIF5A, SHISA8, SLC35F3, DAB1, KLRC2, NOL4, F2RL2, FASLG, SPIB, SPAG6, LINC02274, DRD2,
GDPD2, BTC, ADGB, HAND2, FAM181B, EOMES, SLC14A1, CLEC17A, SLC6A15, KLRC1, NKD2, GZMK, CDKN2A, TRDN, CFAP299, SLITRK3, FAM182A, MGAT4C, C4orf50, STRC, MIR137HG, FMR1-AS1, RXRG, LINC01690, KRT16,
EPHA6, FLRT1, GABRA3, GAP43, COL22A1, FRMD7, RPS8P6, ZIC4, POU3F4, MYOT, LINC01607, SERTM2, FEZF1, CPNE7, ABCF2P1, ALK, PRSS12, BEX1, CNTNAP3C, HOXD11, CCL25, LRRTM2, LOC100128325, GABRG1, CLEC19A,
PCDHA2, CNTN2, GRIK2, GALR1, MAL2-AS1, PCDH8, LINC02392, SMARCE1P2, PLEKHG4B, PTPRZ1, AQP4-AS1, PSD2, HLA-DOA, ERICH3, UCN2, FUT9, PCDHB1, BMP7, LOC100420864, PPIAP84, MIR3142HG, APOBEC3H, MTCO1P42, HNF4G, ADAMTS7P4,
PCSK2, OR2L1P, LSAMP, NELL1, RGS8, PTN, LINC00327, KHDRBS2, FAM163B, EDAR, UNC80, PTCHD4, ITPK1-AS1, SLC6A13, UNC5B-AS1, NLRP10, GBP7, ACY3, CRABP1, C1orf94, ST8SIA2, TMPRSS11F, MUC19, COL20A1, EDA2R

Down-regulated or lower (250):
AADACP1 ABCA13 ABCD2 ACE2 ACP7 ACVR1C ADAMTS5 ADH1C ADIPOQ ADIPOQ-AS1 ADRA1A AGTR1 AKR1B10 AKR1C8 AMER3 ANGPTL4 AOX1 AOX2P AQP7 ART1 ASS1P3 BARX1 BNC1 BNIP3P17 C14orf180
C22orf31 C6orf132 CA4 CAMP CAPN11 CCDC192 CCL23 CCNA1 CCND3P1 CD36 CD38 CD70 CDC20 CDH16 CEACAM6 CHI3L2 CHP2 CHST2 CIDEA CIDEC CILP CLDN14 CLEC20A CNTF COL4A3
COL4A4 COMP CST2 CXCL17 CYP1A1 CYP4B1 DACT2 DEFB1 DGAT2 DIRAS2 DKK2 DOCK8-AS1 DPT DRP2 ECEL1 EDN2 EDN3 EIF2S3B ELANE ERVFRD-1 ESRP1 ETNPPL FABP4 FABP6 FAIM2
FAM169BP FAM43B FAM9C FCRLA FFAR2 FGF16 FGF4 FGFBP1 G0S2 GALNT15 GAS1 GATD3 GLDC GLYAT GPBAR1 GPD1 GSTM1 GYG2 HBD HHLA2 HOGA1 HORMAD1 HOXC12 HOXC13 HPSE2
IGF2BP1 IL1R2 IL2RA KCNA1 KCNK3 KLB KLK6 KLK7 KRT14 KRT26 KRT7 KRT7-AS KRT79 LBP LEP LGALS12 LGI2 LGI3 LINC01028 LINC01070 LINC01235 LINC01291 LINC01445 LINC01484 LINC01485
LINC01644 LINC01785 LINC01806 LINC01942 LINC02082 LINC02227 LINC02607 LINC02873 LIPE LMX1A LNCOG LOC100192426 LOC100420019 LOC100505851 LOC100506444 LOC100996696 LOC101928850 LOC101929268 LOC102724594 LOC644909 LRRC3B LUARIS LUCAT1 LVRN MAB21L3
MAMDC2 MAOA MAP1LC3C MCEMP1 MEDAG MEGF11 MIR924HG MLIP MLXIPL MMP27 MMP3 MRAP MT1A MT1G MT1H MT1X MTCYBP34 MTND4P9 MYEOV NCAPGP2 NGF-AS1 NNAT NPR1 NPY NPY2R
NT5C1A NWD2 OLAH OR6B3 OR7E158P OR7E47P OSTN PCK1 PCOLCE2 PELATON PFKFB1 PI15 PLA2G2A PLEKHG6 PLEKHG7 PLIN1 PLIN4 PLPPR1 PLXNA4 PPDPFL PRG4 PROCR PRRT4 PRTN3 PTGER3
PTGIS PXDNL RAPSN RARRES1 RASD1 RASL10B RBP4 RD3 RNF17 RPL18AP4 RTL3 RXFP2 S100A1 S100A8 S100A9 SCN4A SCNN1B SERTM1 SGCG SHISA9 SHISAL2B SIK1 SLC13A5 SLC16A10 SLC19A3
SLC2A14 SLC2A4 SLC39A14 SLC7A10 SLED1 SLPI SMIM45 SPAG11B SPOCK1 SUCNR1 SULT1B1 SYNDIG1 TEX26-AS1 TGFA TIMP4 TM4SF20 TMEM125 TMEM132C TMEM215 TMT1B TNMD TRARG1 WNT11 WTAPP1 WWC2-AS1

Gene list: GTEx Nerve 20-29 vs 70-79
